Organism: Mus musculus
Source: miEAA, GO Annotations indirect mature

microRNAs (21):
- mmu-miR-1195
- mmu-miR-141-3p
- mmu-miR-17-5p
- mmu-miR-200a-3p
- mmu-miR-26a-5p
- mmu-miR-290a-5p
- mmu-miR-292a-5p
- mmu-miR-29a-3p
- mmu-miR-3089-5p
- mmu-miR-340-5p
- mmu-miR-346-5p
- mmu-miR-377-3p
- mmu-miR-3961
- mmu-miR-665-3p
- mmu-miR-669h-3p
- mmu-miR-669k-3p
- mmu-miR-679-5p
- mmu-miR-758-3p
- mmu-miR-804
- mmu-miR-873a-5p
- mmu-miR-93-5p

microRNA set: negative regulation of hematopoietic stem cell differentiation (GO:1902037)
